Organism: Homo sapiens
Source: miEAA, miRPathDB GO Biological process mature

microRNAs (28):
hsa-miR-101-3p hsa-miR-125b-1-3p hsa-miR-126-3p hsa-miR-130a-3p hsa-miR-130b-3p hsa-miR-133b hsa-miR-139-5p hsa-miR-144-3p hsa-miR-144-5p hsa-miR-146a-5p hsa-miR-148a-3p hsa-miR-152-3p hsa-miR-199a-5p hsa-miR-19a-3p hsa-miR-19b-3p hsa-miR-200a-3p hsa-miR-200b-3p hsa-miR-200c-3p hsa-miR-203a-3p hsa-miR-221-3p hsa-miR-27b-3p hsa-miR-296-5p hsa-miR-300 hsa-miR-34a-3p hsa-miR-34c-5p
hsa-miR-381-3p hsa-miR-454-3p hsa-miR-4799-5p

microRNA set: endothelium development
